Transcription factor: ZNF174 (zinc finger protein 174)
Species: Homo sapiens
Database: TransmiR v3, ChIP-seq

Level 1: binding at a predicted promoter (1):
hsa-mir-12136

Level 2: binding at a promoter supported by high-throughput data (1):
hsa-mir-6874
